Organism: Rattus norvegicus
Source: Gene Ontology annotations
Aspect: biological process
Evidence codes: ISO sequence orthology

Genes annotated directly (2):
- Trpc2 (transient receptor potential cation channel subfamily C member 2): acts upstream of or within, ISO
- Xndc1n (XRCC1 N-terminal domain containing 1, N-terminal like): acts upstream of or within, ISO

GO term: territorial aggressive behavior
Aggressive behavior performed in defence of a fixed area against intruders, typically conspecifics.
Identifier: GO:0002124
Synonyms: territorial aggression
Parent terms: is a aggressive behavior
